Organism: Nakaseomyces glabratus CBS 138
Source: Gene Ontology annotations
Aspect: molecular function
Evidence codes: IEA electronic annotation

Genes annotated directly (1):
- CAGL0A01023g: enables, IEA

GO term: nicotinate-nucleotide adenylyltransferase activity
Catalysis of the reaction: nicotinate beta-D-ribonucleotide + ATP + H+ = deamido-NAD+ + diphosphate.
Identifier: GO:0004515
Synonyms: ATP:nicotinate-nucleotide adenylyltransferase activity
Parent terms: is a adenylyltransferase activity
